PMC9218776-ADVS-9-2104640-s002.xlsx-SIM - Nurr1-Nurr1 Modulation Mediates Neuroprotective Effects Of Statins SIM2
Homo sapiens, Enrichr library Rummagene transcription factors

Study: PMC9218776
Set type: gene sets mined from supplementary tables of open-access papers
Resource: https://rummagene.com/

Genes (1667):
A2M, AASS, ABCB1, ABCC1, ABCC6, ABHD14B, ABHD2, ABHD6, ABI3BP, ABRACL, ACACA, ACAD10, ACADSB, ACKR3, ACMSD, ACOT9, ACSL1, ACTG2, ACTR1A, ADAM17, ADAM22, ADAMTS3, ADARB1, ADCY6, ADGRA2,
ADGRE2, ADGRE5, ADORA2B, AEBP2, AFAP1, AFF3, AFMID, AGFG1, AGO1, AGPAT2, AGTRAP, AHCTF1, AHDC1, AIDA, AJUBA, AK3, AKAP1, AKAP11, AKAP6, AKAP9, ALDH1B1, ALDH3A1, ALDH3B1, ALDH5A1, ALDOA,
ALG10, ALG10B, ALKBH3, ALKBH5, ALPK3, AMH, AMMECR1, AMOTL1, AMPD2, ANGPTL2, ANKRD10, ANKRD17, ANKRD26, ANKRD28, ANKRD37, ANKRD40, ANKRD54, ANKRD9, ANLN, ANP32E, ANXA4, ANXA9, AP1G2, AP1M1, AP1S1,
AP3B2, AP3S1, APELA, APEX2, AQR, AR, ARF1, ARF4, ARF6, ARFRP1, ARGLU1, ARHGAP1, ARHGAP11A, ARHGAP15, ARHGAP17, ARHGAP19, ARHGAP22, ARHGAP28, ARHGDIA, ARHGEF12, ARHGEF2, ARID1A, ARID3B, ARID5A, ARL4A,
ARL4C, ARL6, ARL6IP1, ARMCX5-GPRASP2, ARPC2, ARPC3, ARPC4, ARRDC2, ASAH1, ASB9, ASH1L, ASPDH, ASPHD1, ATAD3A, ATAD3B, ATAD3C, ATF3, ATF4, ATF5, ATF7IP, ATG16L1, ATG2A, ATM, ATOH8, ATOSA,
ATP13A2, ATP1A1, ATP1B3, ATP5IF1, ATP6AP1, ATP6V0A1, ATP6V0B, ATP6V0D1, ATP6V1A, ATP6V1E1, ATP6V1G3, ATPAF1, ATRX, ATXN7L3, AUP1, B3GALNT2, B3GALT6, B4GALNT4, B4GALT2, BAG3, BAX, BBC3, BBX, BCAP31, BCAR3,
BCKDHB, BDKRB1, BDKRB2, BET1L, BICD1, BID, BLVRA, BMERB1, BPTF, BRCA1, BRCA2, BRD8, BRI3, BRMS1, BRWD3, BSG, BTBD6, BTD, BTN2A1, BTN2A2, BTN2A3P, BUB1B, C1GALT1, C1QTNF2, C1RL,
C2CD3, C2CD5, C4A, C4B, C4B_2, C5, C8orf44-SGK3, CACNG4, CADM1, CALCOCO2, CAMK1D, CAMK2D, CAMK2N1, CAPN10, CAPN2, CAPNS1, CAPRIN1, CAPZA2, CARD19, CARF, CARS1, CASKIN2, CASP8AP2, CAST, CAVIN3,
CBLN2, CBR1, CBS, CBX5, CCDC18, CCDC34, CCDC71L, CCDC85C, CCDC88A, CCHCR1, CCN3, CCN4, CCNT2, CCNYL1, CCNYL2, CCNYL3, CCP110, CD151, CD276, CD59, CD7, CD70, CD81, CDAN1, CDC42SE1,
CDCA2, CDCA3, CDCA8, CDH16, CDK5RAP3, CDK7, CDR2, CDV3, CEBPD, CEBPG, CENPC, CENPF, CEP152, CEP295, CEP68, CEP78, CEP95, CERKL, CES1, CES1P1, CFAP410, CFAP57, CFDP1, CFLAR, CHAC1,
CHD3, CHD6, CHERP, CHIC1, CHML, CHN1, CHPF, CHPF2, CHST2, CHST3, CIART, CIRBP, CIT, CKAP2, CKAP4, CLDND1, CLHC1, CLPTM1, CLSTN2, CMIP, CMPK1, CMTM3, CMTM8, CNNM4, CNOT1,
CNOT6L, CNPY3, CNTRL, COA8, COL1A2, COL5A2, COL6A1, COL6A2, COL8A1, COLEC12, COLGALT2, COMMD2, COMMD5, COMMD7, COMT, COPG2, COQ10B, COQ6, COQ7, COQ8B, CPA1, CPEB2, CPLANE1, CPLANE2, CPS1,
CPTP, CREB3L2, CREBBP, CRHBP, CRISPLD1, CRLS1, CROT, CRTC2, CS, CSDE1, CSF1, CSK, CSNK1E, CSPG4, CSRNP2, CSRP1, CST3, CSTF2, CSTPP1, CTCF, CTNNA1, CTNND1, CTSH, CTSK, CTSL,
CTSS, CTSV, CTTN, CTTNBP2, CTU1, CTXN1, CUEDC1, CUL4A, CUTA, CWF19L2, CXCL12, CXCR4, CXCR6, CYFIP2, CYP20A1, CZIB, DAP, DAXX, DBI, DBP, DCAF8, DCUN1D5, DDX17, DDX39A, DDX41,
DDX5, DEDD2, DEGS1, DENND4A, DENND5B, DEPDC1B, DERL1, DEXI, DGAT2, DGKZ, DHFR, DHFR2, DHRS11, DHTKD1, DIDO1, DIO2, DIPK1A, DIPK2A, DLG1, DLG2, DLGAP4, DLGAP5, DMAP1, DNAAF10, DNAJB11,
DNAJB4, DNAJB6, DNAJC22, DNASE2, DNM2, DNMBP, DOHH, DOK1, DOP1A, DPCD, DPH1, DPM1, DPP9, DRAM1, DSE, DST, DTX2, DUSP28, DUSP5, DUSP6, DYNC1LI2, DYNC2H1, DYNLL2, DYNLRB1, DYNLT3,
DZIP3, E2F2, E4F1, EBF1, ECE1, EDC4, EDIL3, EEF1AKMT3, EFCAB6, EFNA3, EFNB1, EGF, EGFL7, EGR1, EGR2, EGR3, EID1, EID2B, EID3, EIF4A2, EIF4EBP1, ELAC2, ELF2, ELL2, ELMOD2,
EMC8, EMP3, EMSY, EN2, ENAH, ENO1, ENSA, ENTPD8, EPAS1, EPB41L4B, EPHA4, EPOP, EPS15, ERCC5, ERCC6, ERGIC1, ERLIN2, ERMAP, ERMP1, ESPL1, ESRRA, ETHE1, ETS1, ETV5, EVA1B,
EVA1C, EVC, EVI2B, EXOC7, EYA1, FAM107B, FAM161A, FAM167A, FAM219A, FAM234A, FAM3A, FAM50A, FAM76A, FAM89A, FAN1, FANCD2, FANCG, FAT4, FAXDC2, FBF1, FBLN2, FBRSL1, FBXL12, FBXL15, FBXO30,
FBXO32, FBXO7, FBXW5, FBXW9, FCGRT, FGD6, FGF1, FGF17, FILIP1L, FKBP1A, FKBP1C, FKBP2, FKBP4, FLNC, FMO4, FNDC11, FOXF2, FOXK2, FOXN3, FOXRED1, FRMD6, FRMD8, FRMD8P1, FRRS1, FSCN1,
FSTL4, FURIN, FYCO1, FYN, FZD1, FZD2, FZD8, G0S2, G6PD, GAA, GABRA3, GALNTL6, GAPDH, GARIN2, GBA1, GDAP1, GDF15, GDI1, GDI2, GEN1, GFOD1, GFPT2, GGPS1, GIPC1, GIT1,
GLI1, GLI2, GLIS3, GLO1, GLRB, GLT8D2, GLUD1, GLUD2, GMPPA, GNA12, GNAS, GNB1L, GNB2, GOLPH3, GPALPP1, GPAT4, GPATCH8, GPC1, GPR37, GPRASP1, GPRASP2, GPRC5B, GPT, GPT2, GRINA,
GRK2, GRPEL1, GSTP1, GTPBP6, GUCY1A1, GUF1, GUK1, GYPC, GYS1, H1-0, H1-10, H1-2, H2AC4, H2AC8, H2AZ2, H6PD, HABP4, HACD3, HACL1, HADHA, HAP1, HERC1, HES1, HES7, HEXIM1,
HGSNAT, HILPDA, HIP1R, HIPK3, HJURP, HK1, HK2, HLA-DMB, HM13, HMCN1, HMG20A, HMG20B, HMGA1, HMOX2, HNRNPL, HOMER2, HOMER3, HPGD, HPS3, HS6ST1, HSBP1L1, HSD11B1, HSD17B12, HSF1, HSF2BP,
HSPA12A, HSPA1B, HSPA5, HSPG2, HSPH1, HTR7, HUWE1, HYAL2, IARS1, ICAM5, ID1, IER3, IER5L, IFI27, IFI27L1, IFI27L2, IFNGR1, IFNGR2, IFT122, IFT20, IFT80, IGFBP3, IGFBP6, IGSF8, IGSF9B,
IKBIP, IL13RA1, IL1R1, IL4I1, IL4R, ILDR2, IMMP1L, IMP3, IMPDH2, INCENP, INF2, INPP4A, INPP5D, INPP5F, INTS13, IQGAP2, IRF7, IRS2, IRX2, ISOC2, ISY1, ISY1-RAB43, ITGA2, ITGA3, ITGA5,
ITGA8, ITGAX, ITGB3, ITGB5, ITGB8, ITGBL1, ITPRIP, IWS1, IZUMO1, JADE1, JAGN1, JAK1, JCAD, JPT2, JRK, JUN, KANK1, KANSL1, KAT6A, KAT7, KAT8, KCNB1, KCNC4, KCNN4, KCTD12,
KCTD13, KCTD15, KCTD6, KDM4C, KDM5D, KDSR, KHDRBS1, KHSRP, KIAA2013, KIF11, KIF15, KIF20A, KIF20B, KIF22, KIF24, KIF2C, KIF4A, KIF4B, KIFC3, KIN, KIT, KITLG, KLC2, KLF16, KLHL20,
KLHL21, KLHL22, KLRC1, KLRC4, KNTC1, KRT10, KRT15, KRT80, KXD1, KYNU, LAMA4, LAMA5, LAMTOR5, LDB1, LDLRAD4, LDLRAP1, LGALS1, LHX8, LIMD2, LIMK1, LIN7C, LIPA, LMAN2, LMF2, LMNA,
LONP1, LONRF1, LOXL2, LPAR5, LRATD2, LRFN4, LRP10, LRP4, LRRC17, LRRC43, LRRC59, LRTOMT, LSM3, LSR, LTBP3, LTBR, LTN1, LURAP1L, LUZP1, LYPD6B, LZTR1, MAF1, MAFF, MAFK, MAGT1,
MAN1A2, MAN2B1, MAN2B2, MAN2C1, MANF, MAP1LC3A, MAP2K1, MAP2K3, MAP3K10, MAP3K11, MAP3K5, MAP7D1, MAPKAPK2, MARCHF6, MARCKS, MARCKSL1, MARK4, MARS1, MASP1, MAST2, MATN2, MBLAC1, MBNL2, MBTD1, MBTPS1,
MCCC1, MCM8, MCOLN1, MCRIP1, MED1, MED12, MED13, MED23, MED27, MEIS1, MEIS3, MEIS3P1, MEIS3P2, MESD, METTL27, MEX3D, MFSD2A, MGAT5B, MGME1, MGST1, MICA, MICAL2, MICALL1, MICALL2, MICB,
MID2, MIEN1, MIER3, MILR1, MIMS1, MIS18BP1, MKI67, MLF2, MLLT11, MMGT1, MMP12, MMP14, MMP15, MMS19, MOAP1, MOB2, MORF4L2, MORN1, MOV10L1, MPHOSPH9, MPI, MPLKIP, MPP3, MPZL1, MRE11,
MRPL18, MRPL23, MRPL41, MRPL48, MRPL49, MRPL55, MSRB3, MST1, MST1L, MSX2, MT1X, MT2A, MTBP, MTCH1, MTHFD1L, MTHFD2, MTURN, MUL1, MVP, MXRA8, MYDGF, MYH10, MYH9, MYL12A, MYL12B,
MYLK, MYO1C, MYO1E, MYSM1, NADK, NAGK, NAIP, NALCN, NANS, NAP1L2, NAT14, NAT9, NBEAL1, NBR1, NCAPD2, NCAPG, NCK2, NCLN, NDC80, NDFIP2, NDUFA2, NDUFS2, NDUFS3, NECAP2, NEIL2,
NEIL3, NEK10, NEK9, NELFB, NEXN, NF1, NFAT5, NFATC4, NFE2L1, NFE2L2, NFIC, NFKBIA, NFKBIB, NFKBIZ, NHERF2, NIBAN2, NIFK, NIPBL, NKIRAS1, NKX2-3, NLRX1, NMNAT2, NNT, NOL3, NOL7,
NOSIP, NOXA1, NPAS3, NPDC1, NQO1, NR1D2, NR1H2, NR1H3, NR2C2, NR2F1, NRBF2, NRBP1, NRBP2, NRDE2, NRGN, NRM, NRN1, NSD2, NSD3, NT5C, NT5C2, NTAN1, NTN3, NUBP1, NUCB1,
NUCKS1, NUDT7, NUDT8, NUMA1, NUP133, NUP160, NUPR1, NUS1, NUSAP1, OAF, OAZ1, ODC1, OGFOD1, OLFML2B, OPA1, OPLAH, OSMR, OTUB1, OTUD5, OTUD7B, OXA1L, P3H1, P3H3, PABPC1L, PACRGL,
PAFAH1B2, PAFAH1B3, PALLD, PALM3, PANK1, PAPPA, PARN, PARP11, PAXBP1, PBLD, PBX1, PCBP4, PCIF1, PCMTD2, PCOLCE, PCSK7, PDCD10, PDCD5, PDE4DIP, PDE5A, PDS5B, PDXK, PEAK1, PECAM1, PEDS1,
PEDS1-UBE2V1, PELI2, PEPD, PER2, PEX1, PEX2, PFKL, PFKP, PFN2, PGAP6, PGGHG, PGK1, PGM5, PGP, PHC1, PHC3, PHETA1, PHF13, PHF19, PHF3, PHF6, PHIP, PHKA2, PHLDA1, PHLDA2,
PHLDB2, PHTF1, PHTF2, PI15, PI4K2A, PIAS1, PICALM, PIGM, PIGO, PIGQ, PIGZ, PIK3CD, PIM1, PIP4P2, PITPNA, PITX1, PITX2, PKM, PKN1, PLA2G4A, PLCB3, PLCB4, PLD1, PLD3, PLEKHA3,
PLEKHG2, PLEKHG5, PLEKHJ1, PLOD1, PLPP1, PLS3, PLSCR4, PLXNA2, PMP22, PNISR, PNKD, POLD2, POLR1B, POLR2A, POLR3D, POLR3H, POSTN, POU2F1, PPA1, PPIB, PPIF, PPIG, PPIP5K2, PPL, PPM1J,
PPM1K, PPM1L, PPME1, PPP1R13L, PPP1R14B, PPP1R15A, PPP1R16A, PPP1R7, PPP2CB, PPP2R2B, PPP2R2C, PPP4R3B, PPT2, PPTC7, PPWD1, PRDX4, PRELID2, PRELID3A, PRKAA1, PRKCD, PRKDC, PRPSAP1, PRR14, PRR16, PRR19,
PRXL2B, PSAT1, PSEN2, PSIP1, PSMA7, PSMC4, PTAR1, PTCH1, PTDSS2, PTGER2, PTGFR, PTK2B, PTMS, PTOV1, PTP4A2, PTPN1, PTPN12, PTPN9, PTPRE, PTPRJ, PTPRU, PTRH2, PUM3, PWP1, PXDN,
QPCT, QPCTL, RAB10, RAB11B, RAB1B, RAB1C, RAB20, RAB29, RAB31, RAB34, RAB35, RAB39B, RAB3IL1, RAB5IF, RAB7B, RABAC1, RAC1, RAC2, RAC3, RACGAP1, RAI14, RALB, RAP1GDS1, RARB, RASD2,
RASSF1, RASSF3, RASSF4, RASSF5, RASSF7, RASSF8, RBBP9, RBFOX2, RBM12B, RBM26, RBM28, RBM5, RBM6, RBMX, RBPMS, RCN1, RCN3, RELA, RELB, REST, REV3L, REXO5, RFC1, RGS3, RHBDD2,
RHBDF2, RHNO1, RHOBTB3, RHOC, RHOG, RILP, RIPK4, RIPOR1, RLF, RMDN1, RNASEH2B, RNASEL, RNF122, RNF126, RNF13, RNF130, RNF141, RNF150, RNF152, RNF169, RNF181, RNF215, RNF31, RNF7, RNFT2,
RNH1, ROBO1, ROPN1L, RP9, RPGRIP1L, RPL13, RPL18, RPL30, RPL37, RPL37A, RPL37AP8, RPN2, RPRD2, RPS19BP1, RPS21, RPS27, RPS29, RPTOR, RRBP1, RRP1, RRP12, RRP36, RSL24D1, RTN4RL2, RTTN,
RUBCN, RUNX1, RUSC1, S100A10, S100A11, S100A16, S100A6, S1PR5, SACK1F, SAMD1, SAMTOR, SAP30, SAP30BP, SAP30L, SARAF, SARS1, SAV1, SBDS, SCAF11, SCAF8, SCAMP2, SCAMP3, SCRN1, SCUBE1, SDC2,
SDC3, SDC4, SDF2, SDF2L1, SEC11A, SEC11C, SEC13, SEC24C, SEC61G, SELENOF, SELENOI, SELENOM, SELENOP, SELENOS, SELENOT, SEM1, SEMA4C, SEMA5A, SEMA6A, SENP1, SENP8, SEPTIN3, SERF2, SERPINB6, SERPINB8,
SERPINE1, SERPINH1, SESN2, SESTD1, SETBP1, SETD6, SF3B5, SFT2D2, SGK1, SGK3, SH2D5, SH3GL1, SH3GLB1, SH3GLB2, SH3KBP1, SH3YL1, SHB, SHCBP1, SHISA5, SHLD2, SHMT2, SHTN1, SIAE, SIAH2, SIGMAR1,
SIK3, SINHCAF, SIRT7, SIX2, SKA2, SKI, SLC10A3, SLC11A2, SLC12A2, SLC16A2, SLC16A3, SLC19A2, SLC1A1, SLC1A5, SLC24A1, SLC25A22, SLC25A29, SLC25A30, SLC25A37, SLC25A51, SLC25A52, SLC26A6, SLC27A4, SLC29A4, SLC2A1,
SLC30A4, SLC30A7, SLC31A1, SLC35G1, SLC36A1, SLC36A4, SLC37A3, SLC39A14, SLC39A6, SLC39A8, SLC3A2, SLC43A1, SLC43A3, SLC4A4, SLC52A1, SLC52A2, SLC66A1, SLC67A1, SLC6A9, SLC7A1, SLC7A5, SLC9A9, SLCO2B1, SLCO3A1, SLCO4A1,
SLF2, SLK, SLPI, SMC1A, SMC2, SMC3, SMC4, SMC5, SMIM29, SMO, SNAP47, SNAPC2, SNRNP200, SNRPG, SNRPGP15, SOAT1, SOD1, SON, SOX11, SP3, SP4, SPAG5, SPARC, SPATA2L, SPATA9,
SPC24, SPIN1, SPINDOC, SPOCK1, SPON2, SPRED2, SPRY4, SPRYD3, SPSB2, SPTLC2, SPTLC3, SPTSSA, SRBD1, SRCAP, SREK1, SRF, SRGN, SRI, SRP72, SRRM2, SRSF6, SRXN1, SSBP2, SSBP3, SSBP4,
SSH1, SSH2, SSR2, ST3GAL4, STAG2, STEAP2, STEAP3, STIL, STIP1, STK24, STK25, STK32C, STK40, STMN3, STPG1, STRAP, STRN4, STX1A, STX5, STXBP4, STYXL1, SUCLG2, SYDE2, SYNDIG1, SYNE1,
SYNE2, SYNGR2, SYTL2, SZT2, TACC1, TADA3, TAF7, TAGLN2, TALDO1, TANK, TAPBP, TARS1, TARS2, TATDN2, TBC1D10A, TBC1D10B, TBC1D22A, TBC1D25, TBC1D2B, TBC1D31, TBC1D8, TBL2, TBX2, TCAF1, TCAF2,
TCAF2C, TCF12, TCF3, TCF4, TCTN1, TEAD1, TECR, TEX52, TFAP2C, TFB1M, TFRC, TGFB1I1, THAP11, THEM6, THRAP3, TIGD2, TIMM10B, TIMM17A, TIMP3, TIPARP, TJP2, TK2, TKFC, TLCD1, TLE5,
TLN2, TLNRD1, TLR4, TMBIM6, TMED3, TMEM100, TMEM102, TMEM115, TMEM120B, TMEM121, TMEM132A, TMEM135, TMEM143, TMEM150A, TMEM158, TMEM165, TMEM179, TMEM191B, TMEM191C, TMEM200C, TMEM214, TMEM219, TMEM231, TMEM248, TMEM37,
TMEM43, TMEM50A, TMEM63B, TMEM87A, TMOD3, TMSB10, TMUB1, TNF, TNFAIP3, TNFAIP8, TNFRSF10A, TNFRSF10B, TNFRSF10C, TNFRSF10D, TNFSF14, TNIP1, TNK2, TNKS, TNRC6A, TNRC6B, TOM1, TOMT, TOP2A, TOR1B, TP53I13,
TP53INP2, TPBG, TPI1, TPM3, TPRA1, TPRN, TPT1, TPT1P8, TPTEP2-CSNK1E, TPX2, TRADD, TRAF2, TRAM2, TREM1, TRIB2, TRIB3, TRIM11, TRIM16, TRIM16L, TRIM36, TRIM66, TRIM8, TRIOBP, TRMT1L, TRMU,
TSEN34, TSPAN17, TSPO, TSPYL4, TSSK4, TST, TSTD2, TTC17, TTC21B, TTC9C, TTLL3, TTN, TTPAL, TTYH3, TUBA3C, TUBA3D, TUBA8, TUBB4B, TUG1, TWIST2, TXN, TXNDC11, TXNRD1, UACA, UAP1,
UBAP2, UBB, UBE2B, UBE2D1, UBE2E1, UBE2O, UBE2Q2, UBE2S, UBE4A, UBQLN4, UBR3, UBR5, UBXN4, UCHL1, UCKL1, UFM1, UGCG, UGP2, UNC119B, UNC13B, UNC5B, UPF3A, UQCRQ, USP13, USP34,
USP36, USP43, USP9Y, VCAN, VDAC1, VDAC2, VDR, VHL, VIM, VIRMA, VPS11, VPS13B, VPS28, VPS37B, VRK2, WAPL, WARS1, WASHC2A, WASHC2C, WDR44, WDR45, WDR45B, WDR54, WDR7, WIPF1,
WIPI2, WNK1, WNT5A, WNT6, WTAP, XBP1, XDH, XKR8, XKRX, XPO4, XYLB, YARS1, YIF1B, YIPF3, YJU2, YJU2B, YLPM1, YWHAG, ZBED3, ZBTB11, ZBTB34, ZBTB7A, ZC3HAV1, ZDHHC16, ZDHHC18,
ZDHHC5, ZDHHC8, ZFHX3, ZFHX4, ZFPM2, ZFX, ZFYVE16, ZFYVE28, ZHX3, ZIC2, ZKSCAN8, ZMPSTE24, ZNF217, ZNF22, ZNF322, ZNF358, ZNF384, ZNF445, ZNF473, ZNF486, ZNF506, ZNF507, ZNF524, ZNF532, ZNF580,
ZNF598, ZNF608, ZNF629, ZNF655, ZNF664, ZNF679, ZNF697, ZNF722, ZNF735, ZNF775, ZNF780A, ZNF780B, ZNF827, ZNHIT1, ZPLD1, ZRANB2, ZSCAN30
